NEUROD1 (neuronal differentiation 1)
Homo sapiens, ChEA3 tissue library, upper GI

Content: genes co-expressed with the factor in samples of this tissue

Co-expressed genes (300):
NKX2-2, TTR, TMIGD1, HEPACAM2, RP11-366M4.15, UCN3, RPL21P66, AC019129.1, TSEN15P1, RPL23AP89, GHRL, ACSL1, HELT, TIMM8AP1, RP11-603J24.7, HINT1P1, PRKCG, INSM1, JTBP1, BP-2168N6.3, CLUHP4, RPS20P5, RPL12P25, SIGLEC15, SLC38A8,
RP11-170N16.1, RP11-211A18.1, C12orf42, CTA-242H14.1, DEPP1, RP11-438J1.1, CCL19, HNRNPA1P76, ARHGEF39, AC006548.19, CFC1, BTG2, IGFBPL1, BTBD17, C1orf105, CTD-2267D19.4, RP11-69M1.4, ABCC11, EGF, RFX6, SLC35F3, RP11-1070A24.1, VWA5B2, ISL1, GPR160,
MORF4L1P1, ASAH1, RPL34P33, ARX, PPP4R4, AC105402.3, PLA2G4C, RP4-620F22.3, RP11-481K16.2, RP11-19N8.2, SPRY2, NPAS4, EGR4, SMC1B, C12orf75, ASB8, ARHGEF26, PCNX2, PCDHGA10, OSBPL6, SIX3, ARID3A, RP11-484L7.1, RIC8B, SHOX,
SLC2A4, UBXN6, CADPS, SYT14, TPH1, SLC60A2P1, ME2, ZNF26, SLC3A1, IREB2, PCDHB1, CDIN1, SLC13A5, APOOL, RP11-93O17.2, RPL39P34, NR6A1, MYOG, FADS3, PLEKHA3, PPARA, DNAJA4, MIXL1, SRGAP1, RP11-354K4.1,
SLX4IP, BICC1, AC006509.7, OR9Q1, NTNG1, CLU, WIPF3, DCD, RPL7L1P10, TTC39C, VTN, POU3F2, ZNF268, RP11-617J18.1, RP11-229P13.2, PLD5, GCNT4, MSI1, MIA2, CTD-2299E8.1, RP5-994D16.11, TRIM41, FBXO33, ATAD3C, TTC19,
GTF2IP13, SLC30A7, ZNHIT1, ADAM17, RP11-179A10.2, ZBTB20, GRIN2A, SPATA17, RPSAP48, SCIN, SCYL3, TRABD2A, FOXP1, AVL9, RP3-520B18.1, RP5-928E24.4, PNPT1P1, PRRG3, SPATA4, GPM6A, RIC3, MSR1, RP11-628J14.1, ZNF397, MIMS1,
RP11-290O12.1, NPHP4, NMD3, TMEM106B, PRCP, SDHAF2, USP8, TBL1X, RDH11, CARD8, MRM1, PPM1N, AC008810.1, AL135745.1, WDR43, EEF1A1P31, CPE, ZNF70, RIT1, SINHCAFP3, LCMT2, FOXA2, FGF8, SSTR3, FGF12,
RPS26P15, PALS2, KRT8P30, GSTM3, RP11-154D6.2, GBP1P1, KAT7, KLHL30, PLCE1, SERTAD4BP, UBE2W, SSR4, SDC3, CTD-2666L21.3, ZNF280B, RNF8, PTEN, RP11-694O4.1, RP11-38O23.4, ABCC8, CACNA1A, RP11-368J21.3, RAPGEF4, EYA1, TSPYL2,
REX1BD, KANK1, COX7B, CCNI2, ZNF844, C16orf86, HMGN1P14, SENP5, BTN3A2, GIGYF1, ANKRD1, ZNF414, PARD6B, USF1, HS3ST1, AC000367.1, BHMT, ADH6, MMAB, CLCNKA, FAM221A, SULT1A1, FBXO2, NABP1, HSPA6,
CAMK2B, TMEM38A, SLITRK2, ZNF7, RP11-480O10.2, UGT2B11, GABBR2, APOBEC3D, TFDP2, ZNF426, BFSP1, GPR18, PGBD4, BAP1, CHST12, TNRC6B, SENP7, RP11-334E6.2, SEC11C, RP11-325O24.5, AC073410.1, CNNM1, SRSF6, RP13-93L13.2, HTATSF1P1,
SLITRK4, LMOD3, CRB1, GJD2, CHMP3, LRTM1, HMGN2P17, CPEB1, HEPACAM, ALDH1A1, RNASEH2B, KLLN, RPS6KA6, YPEL5, RPS3AP46, ZNF302, NPM1P40, RBM22P2, FAM107A, NOG, ZNF100, MAFF, RP11-288H12.3, LVRN, NFE2L3P1,
ZNF83, MT1F, CTD-2062F14.2, GTF2H5, B3GAT2, SOCS2, MACC1, SLC16A10, CECR2, L2HGDH, XRCC2, GMFB, AC009060.1, HOXB8, RPL21P38, AC004386.4, BMPR1B, NKX3-1, CNNM2, RP11-111F16.2, LRRC69, PPP1R1A, UBE2D4, KLHL34, CDH6
